# negative regulation of transcription regulatory region DNA binding

Organism: Homo sapiens
Source: miEAA, miRPathDB GO Biological process mature

microRNAs (1):
hsa-miR-92a-1-5p
